# Urothelial carcinoma GSE3167

Organism: Homo sapiens
Source: Enrichr library Disease Signatures from GEO up 2014
Set type: genes differentially expressed in disease samples or models against controls
Resource: http://www.ncbi.nlm.nih.gov/geo/

Genes (300):
ABCF1, ABHD11, ACTMAP, ADAM17, AFF1, AGK, AIRIM, ALMS1, AMPD2, ANGEL1, ANKRD40, ARID3B, ARL15, ASTN2, BAHD1, BCOR, BRD1, C12orf43, C2, CACNB3, CALN1, CAPZA1, CARS1, CASP9, CCDC86,
CD68, CDR2L, CFL1, CHFR, CHN2, CINP, CLCC1, CLDN15, CLN8, CLTC, CNIH3, CPSF7, CRCP, CSNK1E, CTNS, CXCL11, CYBC1, CYTH1, DAPP1, DBT, DDX24, DDX27, DENND4B, DENND5B, DESI2,
DGKD, DIABLO, DIRAS2, DLC1, DNAJC16, DNASE2, DNPEP, DPY19L1, DPY19L1P1, DUS4L, E2F3, EEF1DP5, EHD1, EIF2B4, EIF4G3, EIPR1, ELOA, ESRRB, EVC, EVI5, EXOSC1, FAAP100, FADS3, FAM114A2, FBXW11,
FGF22, FLCN, FMNL1, FN3KRP, FOXO1, FUBP1, GABPB1, GALNS, GALNT14, GATAD2A, GDI1, GGA3, GINS3, GMEB1, GNGT1, GNL3LP1, GON4L, GPN1, GPR88, GRSF1, GTPBP1, GTPBP2, H2AJ, H3C1, H3C2,
HESX1, HEXA, HMBS, HNRNPL, HOXD3, IDS, IFT81, IL2, INPP4B, IPO9, IRF2BP1, ISG20L2, IST1, ITGB1, ITGB5, ITSN2, JMJD6, KATNIP, KCNK5, KHDRBS1, KIAA0319L, KLHL35, KLRC4, LARS1, LAS1L,
LCMT2, LCOR, LINC00115, LMNA, LOC100506469, LRCH3, LRRC3B, LRRC40, LYPLA2, MAGOHB, MAML1, MAN2A2, MAP2K1, MAP3K12, MAPK7, MATN3, MCF2L, MDFIC, MDN1, MFSD11, MINDY1, MPRIP, MRE11, MTF1, MTMR2,
MTSS1, MYH6, NAA60, NACA4P, NAT10, NDUFAF7, NFE2L3, NIP7, NIPA2, NKIRAS2, NOC4L, NOL9, NPHP4, NREP, NTM, NVL, PAK2, PAX8, PCDHGA8, PCSK1N, PGAP3, PHKG2, PI4K2A, PIM1, PISD,
PLA2G2E, PLCG2, PLEKHM1, POLDIP2, POLR1B, POLR3G, POTEKP, PPARD, PRDM10, PRKAG1, PRMT8, PROSER1, PRRC1, PRRC2C, PSMB2, PTGER4, PTPN18, PTPN20, PTPRE, PTRH2, PXMP4, QTRT2, RAB4B, RAB7A, RAD51,
RANBP17, RASGRP3, RBL1, RBM14, RBM34, RIPK2, RPL23AP32, RPL35A, RPL36AP52, RPL39, RPP38, RPS28, RPS6KA4, RRP12, RSPH14, SARS2, SCAMP5, SCIN, SDHAF3, SEPTIN11, SETD1B, SF3B3, SH2B2, SKAP1, SKIL,
SLC16A10, SLC25A14, SLC2A11, SLC35F5, SLC67A2, SLC7A4, SLIT1, SNAPC3, SNRNP200, SNRPA1, SOCS1, SPATA6, SPG21, SPHK1, SPTBN1, SRPK2, SS18L1, STAU2, STK10, STK16, SUZ12P1, TAF2, TAF4, TATDN2, TBC1D22A,
TBC1D2B, TEF, TENT4A, TFG, TGS1, THOC5, THTPA, TIMELESS, TMEM184C, TNFAIP1, TNNC2, TSC22D2, TTF2, TUBA3D, TUBGCP2, TULP3, TUT4, TYMP, TYW2, UBE2D1, UBE2D2, UBE3A, UGGT1, USP22, USP32,
USP7, VAPB, VRK3, VWA7, VWA8, WDR12, WEE1, WIPF2, WIPI2, WNK1, XKR8, XPO6, YRDC, ZC3H7B, ZC3HAV1, ZDHHC18, ZFAND6, ZHX2, ZNF124, ZNF223, ZNF391, ZNF467, ZNF562, ZNF85, ZSCAN12

Study: GSE3167
